Organism: Danio rerio
Source: FishEnrichr library GO Biological Process GeneRIF
Set type: genes linked to the term through PubMed papers that mention both

Genes (12):
- 192346
- ahi1 (Abelson helper integration site 1)
- dzank1 (double zinc ribbon and ankyrin repeat domains 1)
- gpr143 (G protein-coupled receptor 143)
- ift38 (intraflagellar transport 38)
- kif3a (kinesin family member 3A)
- ninl (ninein-like)
- nrl (neural retina leucine zipper)
- pmela (premelanosome protein a)
- pmelb (premelanosome protein b)
- reep6 (receptor accessory protein 6)
- six7 (SIX homeobox 7)

Gene list: photoreceptor cell maintenance (GO:0045494)
